# Hyaluranon cable

Organism: Homo sapiens
Source: Enrichr library Jensen COMPARTMENTS
Set type: proteins located in a subcellular compartment
Resource: http://compartments.jensenlab.org/

Genes (18):
SMN1 TWSG1 BMP7 C1QBP TGFB2 AMBP VCAN TNFAIP6 HYAL1 HABP2 LYVE1 SPAM1 ELN HYAL2 HAS2 CD44 TNF ITIH4
